microRNA set: GO0007517 muscle organ development
Species: Rattus norvegicus
Database: miEAA, miRWalk GO mature

microRNAs (16):
rno-let-7a-5p, rno-let-7b-5p, rno-let-7e, rno-let-7e-5p, rno-miR-1-3p, rno-miR-139-5p, rno-miR-204-5p, rno-miR-206-3p, rno-miR-21-5p, rno-miR-290, rno-miR-320-3p, rno-miR-338-3p, rno-miR-34a-5p, rno-miR-382-5p, rno-miR-485-5p, rno-miR-98-5p
